Compounds and their targets, Probes & Drugs
Organism: Homo sapiens

PD194388: ACHE (inhibitor; covalent; biochemical pActivity 8.52)
DISTIGMINE: ACHE (inhibitor; drug target)
DEMECARIUM: ACHE (inhibitor; drug target); BCHE (inhibitor)
Benzgalantamine: ACHE (inhibitor; drug target); BCHE (inhibitor); CHRNA7 (allosteric modulator)
PD004490: ACK2 (biochemical pActivity 6.58)
PD004492: ACK2 (biochemical pActivity 7.62)
AQ-13 free base: ACKR1 (modulator)
PD132078: ACKR3 (biochemical pActivity 8.3)
LIH383 (trifluoroacetate salt): ACKR3 (biochemical pActivity 9.21)
PD243293: ACKR3 (cellular pActivity 5.23)
LN6023 (hydrochloride): ACKR3 (cellular pActivity 5.46)
FC 131: ACKR3 (cellular pActivity 5.66); CXCR4 (biochemical pActivity 7.78; cellular pActivity 6.99)
CHEMBL3581264: ACKR3 (cellular pActivity 6.42)
PD241659: ACKR3 (cellular pActivity 6.8)
PD241426: ACKR3 (cellular pActivity 7.15)
CCX777: ACKR3 (cellular pActivity 7.48)
VUF11207: ACKR3 (cellular pActivity 7.98)
CXCR7 modulator 1: ACKR3 (cellular pActivity 8.0)
Garcinia lactone: ACLY (biochemical pActivity 4.3)
BGT-002: ACLY (biochemical pActivity 5.28)
Antimycin A2: ACLY (biochemical pActivity 5.4)
SB-201076: ACLY (biochemical pActivity 6.0)
Garcinia acid: ACLY (biochemical pActivity 6.82); CPT2 (biochemical pActivity 5.1)
BMS-303141: ACLY (inhibitor; biochemical pActivity 6.89); ACACA (biochemical pActivity 5.22); ACACB (biochemical pActivity 4.92)
NDI-091143: ACLY (inhibitor; biochemical pActivity 8.41)
PD128062: ACMSD (biochemical pActivity 6.96; cellular pActivity 6.96)
PD128063: ACMSD (biochemical pActivity 7.32; cellular pActivity 7.3)
TES-1025: ACMSD (biochemical pActivity 7.94; cellular pActivity 8.0)
TES-1025: ACMSD (inhibitor; biochemical pActivity 7.89)
RO0272148-000: ACOX1 (inhibitor; biochemical pActivity 5.94); FLT3 (inhibitor; biochemical pActivity 7.01)
GSK1398463A: ACOX3 (inhibitor; biochemical pActivity 6.29); FECH (inhibitor; biochemical pActivity 5.89)
ML400: ACP1 (biochemical pActivity 5.54); KCNK2 (biochemical pActivity 5.54)
PD128192: ACP1 (biochemical pActivity 5.7); PTPN1 (biochemical pActivity 6.05)
LMPTP inhibitor compound 23: ACP1 (biochemical pActivity 6.3); KCNK2 (biochemical pActivity 6.3)
SPAA-52: ACP1 (biochemical pActivity 8.66)
Alpha-Benzyl-Aminobenzyl-Phosphonic Acid: ACP3 (biochemical pActivity 8.4)
PD194033: ACPP (cross-linking agent; covalent)
PD095888: ACPS (biochemical pActivity 5.55)
PD216895: ACR (biochemical pActivity 5.58)
PD095984: ACR (biochemical pActivity 6.02)
